Organism: Candida tropicalis MYA-3404
Source: Gene Ontology annotations
Aspect: molecular function
Evidence codes: IEA electronic annotation

Genes annotated directly (1):
- FAA4: enables, IEA

GO term: long-chain fatty acid-CoA ligase activity
Catalysis of the reaction: a long-chain fatty acid + ATP + CoA = a long-chain fatty acyl-CoA + AMP + diphosphate. A long-chain fatty acid has an aliphatic tail containing 13 to 22 carbons.
Identifier: GO:0004467
Synonyms: long-chain acyl-CoA synthetase activity; long-chain-fatty-acid-CoA ligase activity; long-chain-fatty-acyl-CoA synthetase activity
Parent terms: is a fatty acid-CoA ligase activity
